Organism: Saccharomyces cerevisiae S288C
Source: Gene Ontology annotations
Aspect: biological process
Evidence codes: IMP mutant phenotype

Genes annotated directly (1):
- ACE2 (DNA-binding transcription factor ACE2): involved in, IMP PMID:11259593

GO term: positive regulation of septum digestion after cytokinesis
Any process that activates or increases the frequency, rate or extent of the process of physically separating the septal cell wall material by enzymatic digestion, that occurs after daughter cells are separated by cytokinesis.
Identifier: GO:2001043
Parent terms: is a regulation of septum digestion after cytokinesis; is a positive regulation of cellular process
Regulates: positively regulates septum digestion after cytokinesis
